Gene set: Appendicitis
Species: Homo sapiens
Database: Harmonizome dataset DISEASES Text-mining Gene-Disease Association Evidence Scores 2025
Description: A gastrointestinal system infectious disease that involves inflammation and infection of the appendix caused by the blockage of the lumen with a small, hard piece of stool, a foreign body or worms. Mucus backs up in the appendiceal lumen, causing bacteria that live inside the appendix to multiply. The infection has_symptom pain, in the upper abdomen initially and later in the lower abdomen, has_symptom nausea, has_symptom vomiting and has_symptom fever. (Human Disease Ontology, DOID_8337)
Set type: disease
Association: gene-disease associations from automated text-mining of biomedical literature
Measurement: association by text-mining

Genes (250):
CRP, IL6, ALB, LRG1, GPT, CEACAM5, F2, TNF, CHGA, ATP12A, ATP4A, SYP, IL1B, F3, KRT20, CXCL8, IL10, ACE2, KRT7, CD4, CDX2, SERPING1, MPO, IFNG, INS,
GPT2, CD34, AFP, CSF3, MME, IL1A, CD8A, IL17A, KIT, MEFV, SST, NPPB, PTX3, ELANE, NCAM1, LTF, IL4, SPARCL1, TLR4, ACE, KNG1, CD68, SERPINC1, CKM, CKMT2,
CKMT1B, IL2, CKB, NOD2, CALB2, LBP, LCN2, ENO2, AVP, SAA2, IRF2BP1, IFRD2, HP, FUT4, SAA1, MUC2, TAC1, BCL6, CD5, TP53, CCL2, KRAS, IL5, S100A9, PTPRC,
ADGRG3, IL13, ANO1, GCG, UCHL1, SERPINA1, DEFA1B, CD19, BCL2, TNFRSF8, TLR2, CCL3, VIP, SMIM20, CD79A, FCGR1A, PIK3C2A, CSF2, IL18, MMP9, GAST, JUN, CTSG, IL22, CDH1,
F7, CTNNB1, BRAF, MLH1, TGFB1, MUC1, IFNA1, PLAT, PAX8, PADI4, POMC, JAK2, PLG, SPN, S100A8, FABP2, CXCL10, REN, PITX2, ESR1, PAX5, STAT3, HMGB1, WT1, MSH6,
PECAM1, IFNB1, ALK, GNRH1, PRTN3, GNAS, OCLN, CCL20, VWF, ICAM1, MYD88, MSH2, PXDN, TMPRSS2, DNAH12, SAA4, PXDNL, KLKB1, PMS2, NLRP3, IL1RN, PGR, REG3G, FOXP3, FCGR3B,
ORM1, UBAC1, ITGAM, F12, SERPINF2, MYC, CYP3A4, APP, SDC1, ADA, C4A, PTGS2, REG1A, CAMP, CD274, TTR, MVK, NFKB1, HMBS, VCAM1, MEN1, TJP1, DNTT, JAK1, TYK2,
SELE, CXCL1, PPY, TNFRSF6B, PF4, ABCB11, THBD, CCL11, C3, ADM, SCUBE1, IL9, ACTB, GAPDH, JAK3, FFAR2, HS3ST6, S100A12, RFTN1, MMP8, EGFR, CD40LG, PIK3CA, IL7, MUC5AC,
ADAMTS13, DPP4, ERBB2, MUC6, F8, CCL4, IFI35, AKT1, CASP1, FNDC5, HAMP, DNAH3, FCGR3A, ST8SIA2, INKA1, PPIG, NF1, TGM2, DEFA3, ACR, CCND1, MTOR, CEACAM8, C4B, IGF1,
H3C12, PRL, PTH, SAA2-SAA4, SSTR2, TIGIT, CD38, MAGED2, H3-5, H3-4, CD28, PDPN, TLR5, LEP, FN1, H3-3B, NAP1L1, H3C13, PLAU, IL15, IFNA2, GHRL, DEFB4A, TLR9, CXCR1
